hsa-miR-3647-3p
Homo sapiens, Harmonizome dataset TargetScan Predicted Conserved microRNA Targets

Link: http://www.targetscan.org/cgi-bin/targetscan/vert_70/targetscan.cgi?mirg=hsa-miR-3647-3p
Set type: microRNA
Association: target gene-microRNA associations predicted using conserved miRNA seed sequences
Measurement: association by computational motif search

Genes (927):
MFSD2A, RCOR1, EXOC1, PACRG, KCTD13, ZNF200, PIK3R4, TSPAN2, RBM17, NT5DC1, SCLT1, WDR20, ZNF646, FOXD1, FOXD3, RUNX2, TP63, PIANP, SLC35F5, NUTF2, RPS23, KCNE4, MTA1, MEGF11, PAIP2B,
CMBL, PFDN4, NEUROG2, EHBP1, PDE3B, TRPC1, ZNF227, MBTPS1, CCDC89, LETM1, GPR22, NUP43, STRADA, KDSR, MSRB3, GMEB2, RAB3GAP2, PON2, CHMP4B, SAMTOR, EPS8, SEC24A, TMEM26, GUF1, RASSF8,
CREBRF, TBCCD1, TMCC2, SNX29, SLC25A23, SEPTIN6, MBLAC2, XPO4, DYNLT1, PLRG1, LIN7C, PEDS1-UBE2V1, CUL4A, CSMD3, UBE2V1, BMP3, NMT2, RAPGEF4, BDP1, SYT4, TARDBP, PSMA3, XPR1, NAV2, MIX23,
PLEKHA2, CTSV, RSBN1, TYRP1, SLC23A2, STEAP2, TJAP1, VPS13C, CHD6, CDH8, CD44, COMT, NEURL1B, ATXN7L1, AKAP12, ANP32E, NOAZFP, LY75, EPB41L3, MMP28, CHD2, IPO11, MOSMO, A1CF, RNF185,
MACROD2, PIGA, MIER1, HOXB6, DNAJC24, LRRC49, ANO4, MBTD1, CTH, SYTL2, RORA, MEF2C, DACH1, PCBP2, TMX3, PTBP2, ATG5, WASL, BCOR, PDPK1, ANKRD27, CMTM4, TXLNG, KLHL15, MED14,
ARL6, TMEM97, GNG5, KANSL1, CPEB4, TMEM17, RBBP6, NCOA7, HCN4, TMED10, RALBP1, CENPA, NRSN1, TRMT1L, GNG2, KLHL9, DRAM2, MEGF9, SORT1, DCAF7, SERBP1, RIMS2, CCBE1, SLC22A10, ROPN1B,
CDC42SE2, SLCO4C1, FGFR2, GATD3, NDUFAF5, GTPBP10, TTC28, PDIA3, MAP2K4, XPO1, ATP2B1, BAZ2B, CEP44, NAA30, RER1, TNFSF15, FZD3, GRB2, CRK, MBD5, ROPN1, UNC45B, LRRTM2, CHIC1, ZBTB8B,
CPEB3, SCRT2, CSRNP3, PLAGL2, OSBPL3, ELOA, NECAB1, BDNF, INTS2, HEG1, SP3, BMP2, HIPK1, PARD6B, GIT2, DSG2, ABCA12, DNER, SOCS2, MORF4L2, TMEM9B, DNAJC5B, RAD23B, CSMD1, LPAR1,
TRAK2, TNFSF10, RBBP4, CISD2, ALDH1A3, GALNT18, GNPDA2, SLC12A5, ZNF384, CTCFL, NRP1, IL15RA, FGB, GATM, USP7, ABCA9, HECW2, CXCR5, PRKAR2B, FLII, CCT6A, ALS2, PRIMA1, CFAP91, PABPC1,
KLF5, UBE4A, HOXB2, FBN1, MORC4, CLMP, SKI, SLC12A6, FPGT, PTPRJ, NRG2, THSD7A, ABCD2, MMP13, NWD2, SSH3, MSI1, PCDH10, DCAF10, PGBD5, CRIPT, U2SURP, G2E3, ABCA1, GOLGB1,
CHL1, LRRC42, DAZAP1, CLIC5, TRHDE, CDK2AP1, CXXC4, MZT1, SLC38A1, OTP, BKGD, NEDD4, HOXA3, CHD5, DUSP4, THSD7B, PDE4D, PABPC3, FDX1, HPSE, FRMD4A, PTPN11, MED13, NAP1L5, CACNA2D2,
CCDC122, ASB4, PPP2R5E, UBE2D3, TMEM39A, IL7, CEP104, PHLDA1, THUMPD2, SLC12A2, ERP44, QNG1, CAMK1G, SLC7A14, GPR65, UBE2R2, JHY, CASP3, PIAS1, ESX1, ARHGEF6, RHEB, INHBB, SOX2, SAV1,
CASP7, BBC3, AAK1, SKIDA1, PLEKHH2, SLC5A7, CREB1, ATL2, MRPS25, ADAM19, SMARCC2, RARA, COL11A2, PFKM, CCP110, ATAT1, IL1RAP, ZNF197, DAZ3, ATP2A2, OTOP2, DAZ4, DAZ2, RAPGEF5, DAZ1,
CHMP1B, LYPD1, PHC3, HSP90AA1, IMPG2, RBMS1, PCGF5, SCD5, MARS2, GNPDA1, EP300, ZXDA, KCNE2, TMTC3, KIF1B, WWC3, TENM3, LYPLA1, CFAP44, WTIP, CWF19L1, GABRA5, SUPT16H, AP1B1, PRRT4,
PDXK, TRAF3, FOXL2, ZNF674, SLC1A3, RPRD1A, PEX13, SGCZ, MTR, CNTN3, SLC28A3, TMEM178B, TIMP2, ANOS1, NIPBL, GAS1, NLGN1, AEBP2, LOC100506422, HAPLN1, BCL10, CBL, TCF7L1, MTCL3, HDAC2,
ASAP2, SPART, DMRTA1, KCNJ12, LGALSL, ELAVL2, CLIC4, PAXBP1, EMB, PM20D2, PCSK6, TMSB15B, SYT16, MIA2, SLC71A1, CCNY, SPTY2D1, MAP7D2, IL15, BIN2, HDAC1, DNAAF19, GSR, UNC5C, COXFA4,
ABL2, TSPOAP1, NFYB, NBEA, SATB1, ETS1, STN1, PITPNB, MRTFB, CNOT3, ELAVL1, PIP4K2B, SFMBT1, CASZ1, SLC41A1, MXD3, PROX1, KDM1B, RWDD4, LMAN2, SOCS7, CORO1C, DIDO1, GRIK2, UCHL5,
DLG3, SETDB2, MGAT4A, HNRNPF, PRKN, ECT2L, GRIP2, ZIC4, AKAP7, MPZL2, ERGIC1, CSRNP2, VPS26A, ACO1, UBXN2A, NPAS3, PXN, ANKS1A, ESM1, MACF1, PRPF40A, VSNL1, CLCN5, SMAD2, RBM5,
EIF2S3, RPAP3, ANO3, SPEN, KLHDC10, MID2, NAP1L2, PMPCB, POU3F2, PLCL1, TMEM108, TPD52L3, JAZF1, SBSPON, RAB1A, H3-3A, THOC2, KCNG3, BLOC1S5, TAOK3, SLC8A1, GPR180, ATP11B, C1QTNF7, RABEP2,
OTX1, YTHDC1, ZFPM2, NT5C1B, RAP1A, UBFD1, MCL1, ELOC, SCUBE2, DMD, N4BP2L1, CECR2, TRAPPC10, CPEB2, PPP6R3, CCNG2, CENPP, FBXL17, NELFA, RNF14, PHLPP1, OSGIN2, CORO1B, ZNF462, KCTD15,
EDC4, RYBP, PERP, ABCB10, BBS12, MPHOSPH8, RAB7A, RANBP10, SNX13, YAF2, ERAP1, DCUN1D5, KPNA3, ZDHHC20, MBOAT1, LHX4, ENAH, SETD7, HOXB3, CREBBP, PALM2AKAP2, DNAJC3, BAGE4, SEPTIN4, TSHZ2,
BAGE5, ZNF639, KCTD9, PLAAT3, HSF5, RGS4, UTY, RAI2, SSH2, PTCHD1, EIF4E, ABI2, AFDN, ERMN, GABRB2, DENND5B, PCDH19, ACOX1, GRIA2, ZNF396, VCP, RBPJ, SNX27, SYNPR, SCYL3,
CTSO, TNKS, CCN4, C1orf198, TOX, SLC36A1, UFL1, QSER1, PLAAT1, MMRN1, PIK3R1, MRAP2, MGAT2, GFRA1, GRID1, JKAMP, PDE8A, NEDD4L, LGSN, RCHY1, LMTK3, CTDSPL, TANC2, NUP58, STIMATE,
USP47, SGTB, AK3, TXNDC5, NOLC1, ST8SIA3, HIPK2, BAGE3, BTBD7, BAGE2, BTBD9, ATP1B1, SREBF1, RTKN2, SEL1L, RAB2A, GPM6A, AFF4, ADGRB2, VPS37A, SRSF6, ASIC1, TMEM263, GAS7, ARID2,
TSHZ3, DNAJC16, PEX2, ABCE1, FLRT3, HMGN5, RABL3, DLD, ST8SIA5, SYNGR3, FUT9, YIPF6, PRMT5, RNF144B, ANKRD6, TBC1D15, METAP2, LRBA, YME1L1, AFF2, ZBTB3, APPBP2, ZZEF1, TEAD4, LMX1A,
GFUS, RNF41, IRAG1, BPNT2, FAM120C, UBE2W, PICALM, FKBP14, AGPS, MBOAT2, PRDM8, UBE2F, BTBD3, CALML4, VCPIP1, KDM7A, MAPK1IP1L, BHLHE41, PCSK2, PDK3, GMFB, FAM228A, PPM1D, ARHGAP35, EDA,
ITSN2, MCF2L, FAM20B, SLITRK2, EML6, TENT4A, VSTM4, TRERF1, PAM, H2BC21, IQSEC1, NCOA1, PLCB4, CUX1, CBFA2T3, ARHGAP5, CNBP, ANKRD13C, RPGRIP1L, PAX6, SPRED1, RXRA, MAP3K1, FOXO1, ANKRD22,
RPS6KA3, SLC14A1, CD96, RBM12B, ZMYM2, MOB1B, IPO7, TBC1D8B, SRSF7, BCAP29, RASSF10, HNRNPC, CCSER1, TMF1, BRK1, MATR3, CNOT2, ZFP30, LMO4, NRXN1, WASF3, TXNRD1, C3orf80, FMN1, DMBX1,
GGCX, BET1, FAM241A, ARMC8, CNOT6L, MME, P2RX7, CAND1, FURIN, SEC23IP, RIMS3, MDGA2, SOBP, NFYA, ENTPD1, KCNJ13, STK24, TRIM68, FRS2, NUDT4, ZNF264, DCUN1D3, NAP1L1, FKTN, CAV1,
SPTBN1, TSTD3P, BACH1, GPBP1, NUP50, PPM1B, SYNCRIP, TRA2B, KCNJ2, RAB11FIP2, UBE2G1, PRKAA1, FGFR1, DKK2, SOX11, VEZT, TFRC, USF3, MAN1A2, KMT2D, FAM81A, TTC39C, LRATD1, APPL1, FOXN3,
ARL15, POU2F3, KLHL23, KPNA4, PHOSPHO2-KLHL23, RNF125, YWHAZ, ZNF518B, PHIP, AKAP5, DCC, LMO3, FAT3, INTS6, SYNPO2, ZNF831, IKZF1, LPP, RIMKLA, SREK1IP1, ZDHHC23, ZNF148, INSYN2A, ACER3, ESRRG,
SLAIN2, VAPA, TMEM87B, GPR85, LRRC58, NRARP, CCNJ, MAP3K2, KIF5C, GPR26, C1GALT1, ILDR2, CCSER2, CSNK1G1, PANK1, NHS, THAP6, CDH6, MTDH, ZIC1, PPP1R9A, RBFOX1, PURB, RD3, MARCKS,
ANKH, SLC6A17, OCLN, MFAP3L, BCAT1, TENM1, TET3, DCX, LSM8, CUL3, XK, TUSC3, PYROXD1, ZNF704, TSPAN33, PLEKHA6, NR3C1, DGKB, GLIS3, MAF, PAPOLG, KLF12, PPARGC1A, STRN, ZMIZ1,
FGF12, GJC1, ATP11A, RNF138, HINT3, FOXP2, EIF5A2, PTGER3, RBM33, RUNX1, ACVR2B, ATXN3, TAOK1, FGD6, ERCC4, NFIB, KBTBD6, NUFIP2, USP46, CCNT2, CALN1, PPP1CB, PEG10, KCMF1, BRD3,
ZC3H12C, MON2, FAXC, ZBTB41, PTGR3, ANKRD28, SPATA13, PRTG, BTG1, ITGB8, SNTB2, UNC5D, PAK2, CREBZF, STYX, NR2C2, CLSPN, ZFX, RAP2B, SPRY3, ZBED4, ZMIZ2, UBE2J1, RAB8B, SELENOI,
NFAT5, COL19A1, WDR36, TNRC6C, RAB27B, PDS5A, HDAC4, ZCCHC14, ZNF24, FNIP1, BCL11A, ADA2, L2HGDH, COX18, B3GAT1, EPHA7, NRK, UBN2, BCLAF3, PJA2, KCNA1, HELZ, SSX2IP, SPCS3, ZEB2,
CCDC97, TFEC, KIAA0408, USP31, ONECUT2, TADA2B, LRRC15, TRIQK, EXOC5, G3BP2, SH3TC2, OTUD7B, ST6GAL2, SS18L1, PTP4A2, ZNF398, DIPK2B, GAB2, TRDMT1, BCLAF1, MID1, INSR, ZYG11B, DGKE, RBFOX2,
DNAJC21, KLHL6
